microRNA set: GO0030449 regulation of complement activation
Species: Homo sapiens
Database: miEAA, miRWalk GO mature

microRNAs (22):
hsa-let-7a-5p, hsa-miR-186-5p, hsa-miR-101-3p, hsa-miR-335-5p, hsa-miR-93-5p, hsa-miR-652-3p, hsa-miR-520e-3p, hsa-miR-124-3p, hsa-miR-181a-5p, hsa-miR-361-5p, hsa-miR-16-5p, hsa-miR-98-5p, hsa-miR-340-5p, hsa-miR-146a-5p, hsa-miR-548b-3p, hsa-miR-421, hsa-miR-142-3p, hsa-miR-19b-3p, hsa-miR-132-3p, hsa-miR-520b-3p, hsa-miR-26b-5p, hsa-miR-183-5p
